Organism: Homo sapiens
Source: Harmonizome dataset GeneRIF Biological Term Annotations
Set type: biological term
Association: gene-biological term associations from literature-supported statements describing functions of genes
Measurement: association by literature curation

Genes (130):
CCR4, NCAM1, FOLH1, OR51E2, PRKD3, PTEN, ESRRA, SERPINA3, ACE, IGFBP5, MSMB, CCAR2, MIR99A, CCL2, VEGFA, RING1, HGF, STAT3, NSD2, LCE3C, SERPINA1, CYP17A1, TMPRSS2, MICA, CXCL8,
E2F3, DAB2, ERG, CAV1, CFTR, EPCAM, NPEPPS, TP53, GNAS, AR, LGALS3, RPS6KA3, TNFSF12, ALPL, SRCAP, BMI1, C3, MMP2, NKX3-1, TNFRSF11B, HDAC1, KLK1, FOXP3, DCSTAMP, EZH2,
TNIP1, SIRT1, MIR100, CDH1, HLA-A, ELAC2, HIF1A, IL1B, REL, RUNX1, SIGLEC11, MYO6, SEMG2, LEP, FHIT, SLC45A3, VDR, MIR99B, PCA3, RELA, CTNNB1, TRPM8, RUNX2, KLK2, IL22,
ERBB2, CTNNA1, HSPA5, MUC1, FST, HSPD1, KLK11, SEMG1, IL6, SCARB1, KAT5, DPP4, KPNA2, SYTL1, NPSA, GSTP1, CCL22, KLK3, MMP3, SPDEF, IL15, ATAD3A, IL17A, CXCR3, PSCA,
ADAM9, NFKB1, PIM1, NQO1, GCNT1, FLT1, ACP3, IGF1, IL10, FOXP2, ESR2, RELB, CRP, CXCL10, HK2, HLA-C, RAB27A, KIR2DS1, IL23A, LMTK2, HLA-B, HLA-DRB1, SORD, B2M, MMP9,
KLK10, LCE3B, PROS1, GIPC1, TNF

Gene set: psa
